# TNFR1-induced proapoptotic signaling

Organism: Homo sapiens
Source: Harmonizome dataset Reactome Pathways 2024
Set type: pathway
Association: protein-pathway associations from curated pathways
Measurement: association by literature curation

Genes (25):
- BIRC2 (baculoviral IAP repeat containing 2)
- BIRC3 (baculoviral IAP repeat containing 3)
- CASP8 (caspase 8)
- CYLD (CYLD lysine 63 deubiquitinase)
- FADD (Fas associated via death domain)
- IKBKE (inhibitor of nuclear factor kappa B kinase subunit epsilon)
- MIB2 (MIB E3 ubiquitin protein ligase 2)
- OPTN (optineurin)
- OTUD1 (OTU deubiquitinase 1)
- OTUD7B (OTU deubiquitinase 7B)
- RBCK1 (RANBP2-type and C3HC4-type zinc finger containing 1)
- RIPK1 (receptor interacting serine/threonine kinase 1)
- RNF31 (ring finger protein 31)
- SHARPIN (SHANK associated RH domain interactor)
- SPATA2 (spermatogenesis associated 2)
- TBK1 (TANK binding kinase 1)
- TNF (tumor necrosis factor)
- TNFAIP3 (TNF alpha induced protein 3)
- TNFRSF1A (TNF receptor superfamily member 1A)
- TRADD (TNFRSF1A associated via death domain)
- TRAF2 (TNF receptor associated factor 2)
- USP2 (ubiquitin specific peptidase 2)
- USP21 (ubiquitin specific peptidase 21)
- USP4 (ubiquitin specific peptidase 4)
- XIAP (X-linked inhibitor of apoptosis)

Link: https://reactome.org/PathwayBrowser/#/R-HSA-5357786
